# PE(22:5(7Z,10Z,13Z,16Z,19Z)/18:4(6Z,9Z,12Z,15Z))

Organism: Homo sapiens
Source: Harmonizome dataset HMDB Metabolites of Enzymes
Set type: metabolite
Association: protein-metabolite associations by manual literature curation
Measurement: association by literature curation

Genes (42):
- PLA2G2E (phospholipase A2 group IIE)
- PLA2G2F (phospholipase A2 group IIF)
- ATP11C (ATPase phospholipid transporting 11C (ATP11C blood group))
- PEMT (phosphatidylethanolamine N-methyltransferase)
- ATP8B4 (ATPase phospholipid transporting 8B4 (putative))
- ATP10D (ATPase phospholipid transporting 10D (putative))
- PLD4 (phospholipase D family member 4)
- PLA2G10 (phospholipase A2 group X)
- PLA2G4A (phospholipase A2 group IVA)
- ATP10A (ATPase phospholipid transporting 10A (putative))
- ATP8A1 (ATPase phospholipid transporting 8A1)
- ATP11A (ATPase phospholipid transporting 11A)
- ABHD4 (abhydrolase domain containing 4, N-acyl phospholipase B)
- ATP11B (ATPase phospholipid transporting 11B (putative))
- PLA2G6 (phospholipase A2 group VI)
- NAPEPLD (N-acyl phosphatidylethanolamine phospholipase D)
- ATP10B (ATPase phospholipid transporting 10B (putative))
- ATP8B1 (ATPase phospholipid transporting 8B1)
- PLA2G12B (phospholipase A2 group XIIB)
- ATP8B3 (ATPase phospholipid transporting 8B3)
- PLTP (phospholipid transfer protein)
- ATP9A (ATPase phospholipid transporting 9A)
- PLD3 (phospholipase D family member 3)
- PISD (phosphatidylserine decarboxylase)
- PLD1 (phospholipase D1)
- PLA2G1B (phospholipase A2 group IB)
- PLSCR3 (phospholipid scramblase 3)
- PLA2G2D (phospholipase A2 group IID)
- PLSCR1 (phospholipid scramblase 1)
- PLA2G5 (phospholipase A2 group V)
- PEBP1 (phosphatidylethanolamine binding protein 1)
- CEPT1 (choline/ethanolamine phosphotransferase 1)
- ATP8A2 (ATPase phospholipid transporting 8A2)
- ATP8B2 (ATPase phospholipid transporting 8B2)
- PEBP4 (phosphatidylethanolamine binding protein 4)
- PLSCR2 (phospholipid scramblase 2)
- PLA2G4B (phospholipase A2 group IVB)
- PLSCR5 (phospholipid scramblase family member 5)
- PLA2G3 (phospholipase A2 group III)
- PLSCR4 (phospholipid scramblase 4)
- SELENOI (selenoprotein I)
- PLD2 (phospholipase D2)

Link: http://www.hmdb.ca/metabolites/HMDB09657
